Organism: Caenorhabditis elegans
Source: Alliance of Genome Resources disease annotations
Evidence codes: IEA electronic annotation

Associated genes (2):
- ZK550.6 (putative phytanoyl-CoA dioxygenase): implicated via orthology, IEA based on PHYH (Hsa), Phyh (Mmu)
- phyh-1 (phytanoyl-CoA dioxygenase): implicated via orthology, IEA based on PHYH (Hsa), Phyh (Mmu)

Further genes annotated to more specific terms (2):
- ndrr-2 (NDRG family member Related)
- ndrr-1 (Protein NDRG3)

Disease: Refsum disease
A lipid metabolic disorder that is characterized by a tetrad of clinical abnormalities: retinitis pigmentosa, peripheral neuropathy, cerebellar ataxia, and accumulation of an unusual branched-chain fatty acid, phytanic acid, in blood and tissues.
Identifier: DOID:10582
Synonyms: Adult Refsum Disease; Classic Refsum Disease; Hemeralopia Heredoataxia Polyneuritiformis; Hereditary Motor And Sensory Neuropathy Iv; Hereditary Motor and Sensory Neuropathy Type IV; Heredopathia Atactica Polyneuritiformis
Parent terms: is a motor peripheral neuropathy; is a lipid metabolism disorder; is a Metabolic Brain Diseases, Inborn; is a peroxisomal disease
Child terms with annotated genes: Charcot-Marie-Tooth disease type 4D (2)
